ORAI1 (Homo sapiens): relations recorded in curated interaction databases

ORAI1 interacts with ACSL4 (BioGRID) [PMID 33961781]; ARFGEF1 (BioGRID) [PMID 33961781]; ARFGEF2 (BioGRID) [PMID 33961781]; ATP2C2 (IntAct) [PMID 20887894]; ATP7A (BioGRID) [PMID 33961781]; BPIFA1 (BioGRID) [PMID 35581745]; CALM1 (IntAct) [PMID 19706428]; CALM2 (IntAct) [PMID 19706428]; CALM3 (IntAct) [PMID 19706428]; CHPT1 (BioGRID) [PMID 33961781]; CPA5 (BioGRID) [PMID 33961781]; CRACR2A (IntAct) [PMID 20418871]; CXCR4 (BioGRID) [PMID 33961781]; CYP2S1 (BioGRID) [PMID 33961781]; ECPAS (BioGRID) [PMID 33961781]; EFHB (IntAct) [PMID 30481768]; ESR1 (IntAct/BioGRID) [PMID 31527615]; FAF2 (BioGRID) [PMID 26186194, 33961781]; GCGR (BioGRID) [PMID 33961781]; GHITM (BioGRID) [PMID 33961781]; GPR12 (BioGRID) [PMID 33961781]; HACD2 (BioGRID) [PMID 33961781]; HAVCR2 (BioGRID) [PMID 33961781]; HSD17B7 (BioGRID) [PMID 33961781]; INTS7 (BioGRID) [PMID 33961781].
ORAI1 interacts with LMBRD2 (BioGRID) [PMID 33961781]; LPAR6 (IntAct/BioGRID) [PMID 26186194, 28514442, 33961781]; NEDD4L (BioGRID) [PMID 35581745]; NT5C3A (BioGRID) [PMID 33961781]; ORAI3 (IntAct/DIP) [PMID 19887627, 24954132]; POTEF (BioGRID) [PMID 33961781]; SARAF (IntAct) [PMID 22464749]; SHARPIN (IntAct/BioGRID) [PMID 30561431]; SLC15A1 (BioGRID) [PMID 33961781]; SLC22A16 (BioGRID) [PMID 33961781]; SLC22A4 (BioGRID) [PMID 33961781]; SLC35F6 (BioGRID) [PMID 33961781]; STIM1 (IntAct/DIP/BioGRID) [PMID 19249086, 19706554, 20418871, 21427704, 21876174, 22446186 and 6 more]; TOP3B (BioGRID) [PMID 35748872]; TRPC1 (IntAct/DIP) [PMID 21408196]; TRPC3 (IntAct/DIP/HPRD) [PMID 17360584]; TRPC6 (HPRD) [PMID 17360584]; TTC28 (BioGRID) [PMID 33961781]; TUBA1B (BioGRID) [PMID 33961781]; TUBB3 (BioGRID) [PMID 33961781]; TUBGCP3 (BioGRID) [PMID 33961781]; UBE3B (BioGRID) [PMID 35271311]; UBQLN1 (BioGRID) [PMID 23307288]; WLS (IntAct) [PMID 31286866].
ORAI1 is in a complex with CTNND2 (CORUM) [PMID 17224452]; TRPC1 (CORUM) [PMID 17224452].